Organism: Caenorhabditis elegans
Source: Gene Ontology annotations
Aspect: biological process
Evidence codes: IBA biological aspect of ancestor; IDA direct assay; IEA electronic annotation; IGI genetic interaction

Genes annotated directly (8):
- cif-1 (COP9/Signalosome and eIF3 complex-shared subunit 1): involved in, IEA
- csn-1 (COP9 signalosome complex subunit 1): involved in, IBA
- csn-2 (COP9 signalosome complex subunit 2): involved in, IBA
- csn-5 (COP9 signalosome complex subunit 5): involved in, IGI with rfl-1 PMID:19528325
- ubh-1 (Ubiquitin carboxyl-terminal hydrolase): involved in, IDA PMID:32371398
- ubh-2 (Ubiquitin carboxyl-terminal hydrolase): involved in, IDA PMID:32371398
- ubh-3 (Ubiquitin carboxyl-terminal hydrolase): involved in, IDA PMID:32371398
- ulp-3 (Ubiquitin-like protease family profile domain-containing protein): involved in, IBA

GO term: protein deneddylation
The removal of a ubiquitin-like protein of the NEDD8 type from a protein.
Identifier: GO:0000338
Parent terms: is a protein modification by small protein removal
